Organism: Rattus norvegicus
Source: miEAA, GO Annotations indirect mature

microRNAs (2):
- rno-miR-30e-5p
- rno-miR-182

microRNA set: lipid homeostasis (GO:0055088)
